Organism: Candidozyma auris
Source: Gene Ontology annotations
Aspect: molecular function
Evidence codes: IEA electronic annotation

Genes annotated directly (2):
- CJI97_000203: enables, IEA
- CJI97_002426: enables, IEA

GO term: leucine-tRNA ligase activity
Catalysis of the reaction: leucine + ATP + tRNA(Leu) = AMP + diphosphate + 2 H+ + Leu-tRNA(Leu).
Identifier: GO:0004823
Synonyms: leucyl-tRNA synthetase activity
Parent terms: is a aminoacyl-tRNA ligase activity
